Organism: Homo sapiens
Source: Enrichr library Rare Diseases GeneRIF ARCHS4 Predictions
Set type: genes associated with a disease
Resource: https://www.ncbi.nlm.nih.gov/gene/about-generif

Genes (200):
ABL1 ACIN1 ACTN4 ADAM9 AFF4 AHNAK ANKRD52 ANO6 APLP2 ARCN1 ARFGEF2 ARHGAP35 ARHGEF12 ARHGEF5 ASCC3 ATP2A2 ATRN BIRC6 BLTP2 BPNT2 C3 CALR CANX CAPRIN1 CCDC47
CD2AP CDC42BPB CEMIP2 CERS2 CGN CHD4 CLIC4 CLTC CNOT1 CNOT12 COL18A1 COPA COPG1 CPD CREB3L2 CRYBG3 CSDE1 CTNNA1 CTNNB1 CTNND1 CYFIP1 DAG1 DDB1 DDX42 DIDO1
DOCK1 DSG2 DSP DST DYNC1H1 ECPAS EIF3C EIF4B EIF4G1 EPAS1 EPB41L2 EPHB4 ERBB3 ETF1 F11R FAM120A FAT1 FLNB FNDC3B FRAS1 GANAB GCN1 GLUD1 GNG12 GPR107
GTF2I GTF3C1 HDLBP HECTD1 HNRNPU HTT HUWE1 HYOU1 IL13RA1 IL6ST IPO7 ITGA2 ITGAV ITGB1 KDELR2 KDM3B KDM5C KIAA1217 KIAA1671 KIF13A KIF1C KTN1 LAMB1 LAMB2 LAMC1
LARP1 LIMA1 LMAN1 LRP5 LRPPRC LRRC59 MACF1 MBTPS1 MED13 MLEC MYH9 MYO1B MYO1C MYO1D MYO5B MYOF NCKAP1 NDST1 NFE2L1 NID1 NOMO1 NOMO2 NOMO3 NOP9 NOTCH2
NSD1 OSBP OSMR P4HB PANK3 PARP4 PCDH1 PDIA3 PDIA4 PDIA6 PIP5K1A PLCB3 PLCG1 PLXNB2 POFUT1 PRPF8 PTK7 PTPN11 PTPRK RAD23B RALGAPB RPN1 RRBP1 RYK SDC4
SEC16A SEC61A1 SEPTIN10 SEPTIN2 SERPINH1 SH3D19 SH3PXD2B SHC1 SLC12A4 SLC38A2 SLC39A14 SLC39A7 SLK SMG5 SNRNP200 SNX33 SPTBN1 STRN SUPT6H SURF4 TANC1 TEAD1 TEAD2 TGOLN2 TJP1
TJP2 TM9SF3 TM9SF4 TMEM63B TNS3 TPM4 TRIO TRIP12 TRRAP UBE3C UBFD1 UBP1 UBR4 UGGT1 USO1 UTRN VCL VCP VPS13D WWC2 XPOT YAP1 YES1 ZDHHC5 ZNF664

Gene set: Inflammatory myofibroblastic tumor
